nitric oxide dioxygenase activity, heme protein as donor
Macaca mulatta, Gene Ontology annotations

Catalysis of the reaction: Fe(II)-heme b-[protein] + nitric oxide + O2 = Fe(III)-heme b-[protein] + nitrate.

Identifier: GO:0141118
Parent terms: is a oxidoreductase activity, acting on a heme group of donors
Aspect: molecular function
Evidence codes: IEA electronic annotation

Genes annotated directly (1):
- CYGB (cytoglobin): enables, IEA
